Relations of Homo sapiens FCGBP in curated interaction databases, through Pathway Commons

FCGBP interacts with A2M (IntAct) [PMID 20423149]; C18orf21 (BioGRID) [PMID 33961781]; CCR1 (BioGRID) [PMID 33961781]; CLCA1 (IntAct) [PMID 20423149]; DDX19B (IntAct/BioGRID) [PMID 26186194, 28514442]; GABPA (BioGRID) [PMID 33961781]; GNG8 (BioGRID) [PMID 33961781]; HSPA8 (BioGRID) [PMID 32687490]; IGHA1 (IntAct) [PMID 20423149]; IGHG1 (IntAct) [PMID 20423149]; LYPD6B (BioGRID) [PMID 33961781]; MLH1 (IntAct/BioGRID) [PMID 20706999]; MUC2 (IntAct) [PMID 20423149]; NRSN1 (BioGRID) [PMID 33961781]; PEX19 (BIND) [PMID 12096124]; PHF11 (BioGRID) [PMID 33961781]; PPP2R2B (BioGRID) [PMID 33961781]; PTDSS1 (BioGRID) [PMID 33961781]; RIPPLY3 (BioGRID) [PMID 33961781]; SLC25A6 (BioGRID) [PMID 33961781]; TFAP2A (IntAct) [PMID 24835590]; TFAP2C (IntAct) [PMID 24835590]; TFF3 (IntAct) [PMID 20423149, 31658587].